Gene list: asf1
Species: Homo sapiens
Database: Harmonizome dataset GeneRIF Biological Term Annotations
Set type: biological term
Association: gene-biological term associations from literature-supported statements describing functions of genes
Measurement: association by literature curation

Genes (7):
ASF1A ASF1B CDAN1 CHAF1B RBBP4 TLK1 TLK2
